Disease: autosomal dominant nonsyndromic deafness 1
Species: Xenopus tropicalis
Database: Alliance of Genome Resources disease annotations
Description: An autosomal dominant nonsyndromic deafness that is characterized by low frequency progressive hearing loss and has material basis in mutation in the DIAPH1 gene on chromosome 5q31.
Identifier: DOID:0110541
Synonyms: autosomal dominant deafness 1; autosomal dominant deafness 1, with or without thrombocytopenia; AUTOSOMAL DOMINANT NONSYNDROMIC HEARING LOSS 1; DFNA1; hereditary low frequency hearing loss 1; Konigsmark syndrome
Parent terms: is a autosomal dominant nonsyndromic deafness
Evidence codes: IEA electronic annotation

Associated genes (1):
- diaph1 (diaphanous related formin 1): implicated via orthology, IEA based on DIAPH1 (Hsa)
